# HH

Organism: Homo sapiens
Source: Harmonizome dataset CCLE Cell Line Gene CNV Profiles
Set type: cell line
Association: gene-cell line associations by copy number variation of gene across cell lines
Measurement: copy number variation by microarray

High copy number (661):
EIF2AK2, RPL34-DT, OSTC, PLA2G12A, INTS12, NEUROG2, FEZ2, NDUFAF7, ZGRF1, HADH, CYP2U1, SLC9B1, PPA2, CASP6, PITX2, MIR577, ARHGEF38-IT1, HEATR5B, TET2, ETNPPL, SEC24B-AS1, UGT8, VIT, LRIT3, RRH,
NPNT, RPL34, ARHGEF38, CRIM1, CEBPZ, LEF1, EGF, ARSJ, PAPSS1, PRKD3, MIR1243, GPATCH11, DKK2, CAMK2D, GAR1, TACR3, SGMS2, GSTCD, ENPEP, SULT6B1, SLC9B2, BDH2, NDST4, MCUB, CXXC4,
MIR302D, GIMD1, MIR302A, ELOVL6, LEF1-AS1, TBCK, UBE2D3, MIR302C, CFI, MIR367, MIR1973, MIR302B, CENPE, ANK2, EXOC2, LARP7, AIMP1, QPCT, CEBPZOS, STRN, CISD2, FAM241A, COL25A1, SEC24B, CYP39A1,
SLC39A8, MANBA, NFKB1, ALPK1, AP1AR, TIFA, SDR16C5, GBA1, GBA1LP, ESPNP, FAM86B2, MST1L, ERC2, EXD3, SLC9A1, RPA2, PIGV, SFN, ZDHHC18, ARID1A, FAM76A, IFI6, PPP1R8, STX12, SCARNA1,
GPATCH3, GPN2, PTAFR, RNU11, GMEB1, TP63, SNORA61, SNHG12, SNORD99, SNORA16A, SNORA44, RAB42, TAF12, NR0B2, SMPDL3B, FGR, NUDC, KDF1, XKR8, LINC00937, THEMIS2, MED18, PHACTR4, DNAJC8, YTHDF2,
TRNAU1AP, SNHG3, RCC1, TMEM200B, TRNP1, TENT5B, SRSF4, EPB41, MIR1976, RPS6KA1, LOC100506990, HMGN2, ATP5IF1, SESN2, RUNX3, AHDC1, OPRD1, EYA3, WDTC1, HTR1D, ID3, E2F2, CLIC4, PTPRU, RPL21P28,
RPL11, ELOA, ELOA-AS1, PITHD1, GALE, LYPLA2, HMGCL, FUCA1, MDS2, HNRNPR, MIR378F, CNR2, MECR, DHDDS, LIN28A, PDIK1L, LOC646471, SELENON, MTFR1L, AUNIP, PAQR7, SLC30A2, TRIM63, LDLRAP1, EXTL1,
MAN1C1, MIR3917, STMN1, PAFAH2, LOC644961, IL22RA1, IFNLR1, NIPAL3, RCAN3AS, RCAN3, STPG1, GRHL3, MIR4684, LOC284632, EPHA8, C1QA, C1QC, C1QB, MIR4253, EPHB2, TCEA3, ASAP3, TEX46, MIR3115, KDM1A,
LUZP1, ZNF436-AS1, ZNF436, FAM110D, ZNF593, CNKSR1, CATSPER4, SH3BGRL3, CEP85, ALPL, CD52, UBXN11, CRYBG2, SRRM1, ZNF683, KISS1R, MACO1, DEFB109A, SYF2, SYTL1, FCN3, MAP3K6, CD164L2, TMEM222, GPR3,
WNT4, ZBTB40, SRSF10, PNRC2, RAP1GAP, USP48, LOC100506801, ECE1, R3HDM4, MYOM3, NCMAP, MIR548AC, FAM43B, LINC01141, CAMK2N1, MUL1, PLA2G2F, HP1BP3, SH2D5, KIF17, PINK1, DDOST, CPLANE2, ARHGEF19, LOC649352,
PRB2, SPATA21, PLA2G2D, OTUD3, PLA2G2E, PLA2G2A, PLA2G5, EIF4G3, LDLRAD2, VWA5B1, RHCE, PLA2G2C, UBXN10, PADI4, PADI6, RCC2, NBPF3, HSPG2, RNF186, AKR7A2, NECAP2, SZRD1, PSG8, PRB1, LINC01134,
KLHDC7A, CDA, BAHCC1, SMIM1, GFOD3P, CCDC27, HTR6, NBL1, C1orf174, LRRC47, DFFB, TMCO4, CEP104, IGSF21, PADI1, ACTL8, FBXO42, LOC284661, UBR4, RSRP1, SDHB, SLC66A1, MICOS10, MICOS10-NBL1, PRDM2,
EMC1, MRTO4, LOC100506730, AKR7A3, EPHA2, PADI2, TMEM51-AS1, UQCRHL, MIR4695, TAS1R2, ALDH4A1, TMEM50A, TPRG1L, WRAP73, TP73, PDPN, ARHGEF10L, ZBTB17, SPEN, AJAP1, CTRC, CASP9, CELA2B, CELA2A, EFHD2,
SRARP, LINC01346, ADRA1A, NOTCH1, MIR4689, SPEN-AS1, DFFA, CENPS, CORT, CENPS-CORT, LOC400736, BNIP3L, MIR4417, PNMA2, DPYSL2, KCTD9, PPP2R2A, AKR7L, DOCK5, SLC25A34, FBLIM1, TMEM82, CDCA2, UTS2, VAMP3,
PER3, MIR551A, GNRH1, PAX7, AGMAT, DNAJC16, RBP7, EBF2, TARDBP, MASP2, ACOT7, CIROZ, ANGPTL7, MTOR-AS1, UBIAD1, PRAMEF16, LRRC38, DRAXIN, FBXO6, MAD2L2, FBXO2, DISP3, CFAP107, PRAMEF12, MIR4632,
CAPZB, AADACL4, GPR153, HES3, ICMT, RNF207, RPL22, CHD5, AADACL3, TNFRSF9, PARK7, PLOD1, MIR34A, MIIP, MFN2, HSPB7, PRAMEF1, MTOR, SRM, EXOSC10, KIAA2013, ERRFI1, DDI2, GPR157, DHRS3,
PGD, TNFRSF8, PADI3, CASZ1, AGTRAP, MTHFR, NMNAT1, ENTPD4, PRAMEF17, R3HCC1, TNFRSF10A-DT, PEX14, PRAMEF14, PRAMEF9, PRAMEF15, FBXO44, WASF2, NKX3-1, CDC42EP3, CROCCP3, RNU6-48P, TNFRSF1B, KCNAB2, IFFO2, FAM131C,
CLCNKB, SORBS3, BIN3-IT1, PDLIM2, C8orf58, EGR3, CCAR2, BIN3, CLCNKA, UBE4B, NKX2-6, SLC2A5, SLC2A7, TMEM201, CLCN6, LZIC, NPPA, NPPB, NPPA-AS1, ESPN, MIR4252, HES2, CTNNBIP1, TNFRSF10A, TNFRSF10B,
CYP1B1, LOC100507156, LOXL2, CHMP7, LOC391003, PRAMEF19, BABAM2-AS1, NEFL, PEBP4, NEFM, STC1, MFAP2, SFTPC, LGI3, REEP4, ATL2, BMP1, DNMT3A, SLC45A1, RHOBTB2, CROCCP2, PRAMEF11, CA6, NOL9, PLEKHG5,
TAS1R1, TNFRSF25, ZBTB48, KLHL21, PRDM16-DT, NT5C1B-RDH14, RDH14, NT5C1B, ACTRT2, MIR4251, THAP3, PHF13, VPS13D, FHAD1, LHCGR, TNFRSF10D, MSGN1, LOC286059, LOC254896, TNFRSF10C, DNAJC11, CYP1B1-AS1, CCDC121, ATP13A2, GTF2A1L,
MEGF6, ARHGEF16, LOC645949, KCNS3, ADAM7, ADAMDEC1, MRPL33, RBKS, LOC286114, DOK2, GFRA2, PIWIL2, FBXO11, SUPT7L, PHYHIP, MIR320A, POLR3D, OTX1, DBIL5P2, LOC100132215, HNRNPLL, HR, NUDT18, MIR1301, GTF3C2-AS1,
MIR4757, OSR1, EIF2B4, FOXN2, CENPA, SLC35F6, PPP1R21, LINC01121, CLSTN1, PIK3CD-AS1, FAM161A, CCT4, RAD51AP2, SMC6, VSNL1, GEN1, ZNF285, MIR5192, STON1, SLC39A14, RMDN2, PRAMEF20, CALM2, GPN1, XPO7,
LRPPRC, MSH6, SLC4A1AP, LINC01118, TTC7A, MCFD2, GEMIN6, NCOA7, MIR548AD, LOC375196, MORN2, DHX57, ARHGEF33, SOS1, TMEM17, NPHP4, POMC, B3GNT2, STON1-GTF2A1L, CDKL4, PREB, ABHD1, CGREF1, PRR30, TCF23,
MPV17, SLC30A3, DNAJC5G, UCN, TRIM54, GTF3C2, NPM2, CIMIP2C, CIB4, LINC01119, OST4, KCNK3, SLC5A6, TMEM214, MAPRE3, AGBL5, DTNB, FHIP2B, FGF17, LOC100288911, PIK3CD, SPATA31H1, ZNF512, FSHR, COMMD1,
WDPCP, STPG4, KCNK12, EPCAM, MIR559, PRDM16, ATRAID, SIX3, SIX2, SNX17, LOC728819, KCNG3, DYNC2LI1, ABCG5, ENO1-AS1, ENO1, PLEKHH2, PREPL, PPM1B, LINC00339, LINC00954, TTC32, INTS10, LPL, DMTN,
ATP6V1B2, EMILIN1, KHK, SLC3A1, KIF3C, OTOF, ASXL2, LOC388942, KAZN, MAP4K3, LZTS1, SLC8A1, FNDC4, KRTCAP3, IFT172, NRBP1, GCKR, XPO1, TMEM178A, KCNF1, ABCG8, APOB, NBPF1, DPYSL5, LZTS1-AS1,
CAD, ZNF513, PPM1G, FTH1P3, MIR548I3, EHD3, MIR4429, FLJ33534, SLC66A3, CIMIP5, CAPN13

Low copy number (1465):
CASR, C15orf61, IQCH-AS1, LOC145837, RPLP1, IGDCC4, KIF23, SKOR1, SNAPC5, SNORD16, RPL4, SNORD18A, SNORD18C, SNORD18B, SCARNA14, IGDCC3, RAB11A, DIS3L, TIPIN, CALML4, CLN6, FEM1B, LCTL, PPIB, PARP16,
MIR4511, SNX22, PDCD7, UBAP1L, CLPX, KBTBD13, SPG21, ANKDD1A, DENND4A, PIF1, PLEKHO2, RASL12, SLC51B, CILP, CIAO2A, SNX1, KDM2A, GRK2, CD84, OR2T27, EWSAT1, GLCE, MIR1272, RBPMS2, SLC24A1,
MIR5009, SMAP1, LOC100506023, NR2E3, AAGAB, IQCH, SMAD6, MIR4311, MAP2K5, DPP8, ANP32A-IT1, MIR4312, SPESP1, MTFMT, OAZ2, USP3, PPIL1, CCDC167, CMTR1, RNF8, PIM1, MPPE1, INTS14, DAPK2, C2CD4B,
C2CD4A, LARP6, THAP10, CDKN1A, RAB44, SRSF3, MEX3B, SAXO2, CFAP161, STARD5, TMC3, ADPGK-AS1, HCN4, HIGD2B, MIR630, GOLGA6B, BBS4, CHRNA3, CHRNB4, CHRNA5, TBC1D21, INSYN1, CD276, REC114, LINS1,
TM2D3, ALDH1A3, ASB7, RFTN2, COQ10B, SF3B1, MARS2, MOB4, HSPD1, HSPE1-MOB4, HSPE1, ZSWIM2, MIR629, TLE3, SENP8, SPATA41, PCLAF, CORO2B, HACD3, ZWILCH, CSNK1G1, MIR561, NABP1, NEMP2, ANKAR,
ORMDL1, MFSD6, ASNSD1, COL3A1, INPP1, MIR3606, MIR1245A, MIR1245B, PMS1, SLC40A1, MSTN, HIBCH, DIRC1, MIR3129, COL5A2, PCGEM1, TARS3, OR4F15, GRAMD2A, LOXL1-AS1, STOML1, OR4F6, GUCA1B, MRPS10, TBCC,
ATP6V0CP3, BICRAL, PEX39, RPL7L1, KLHDC3, GNMT, CNPY3, PTCRA, MEA1, RRP36, PPP2R5D, PEX6, CUL7, MRPL2, KLC4, PTK7, SRF, LOC283731, ISLR2, ISLR, STRA6, GOLGA6A, EDC3, CYP1A1, CLK3,
FAM219B, MPI, PPCDC, COX5A, RPP25, OR4F13P, TAF8, APH1B, LACTB, USP3-AS1, FBXL22, MGC15885, MIR190A, C6orf89, TBC1D22B, TMEM217, TRG-AS1, NEIL1, MIR631, MAN2C1, GOLGA6D, GOLGA6C, MIR4313, CIMAP1C, DNM1P35,
COMMD4, SNX33, CSPG4, IMP3, SNUPN, PRMT2IP, TRIP4, RASAL2, VPS13C, LRRC49, LOC729739, CYP11A1, RPS27L, MIR3925, FBXO22-AS1, FBXO22, UBE2Q2, PSMA4, CRABP1, HYKK, DNAJA4, SKIC8, IDH3A, MIR549A, LOC645752, EFL1,
CPEB1, TMEM202, ADPGK, HEXA-AS1, HEXA, ZFAND6, BCL2A1, ST20-AS1, TBC1D2B, LOC91450, ST20, ANAPC5, NPTN, TPM1, LOC100507472, BYSL, MED20, NOX5, LOC100130452, GTF3C3, C2orf66, TFPI, LINC00593, CT62, UBR2,
MAP2K1, ANP32A, ITGA11, ARID3B, GULP1, NAB1, MYO1B, AKAP19, LOXL1, PKM, TRAM1L1, GUCA1A, PRPH2, CUL9, SEMA7A, UBL7, UBL7-DT, LMAN1L, ULK3, CPLX3, MIR4513, CSK, SCAMP2, SCAMP5, RCN2,
TSPAN3, C4orf33, LRFN5, IL16, CA12, RAB8B, PIAS1, LINC00597, JADE1, HMG20A, PAQR5, RASGRF1, MDGA1, ANKRD34C, MIR184, PTPN9, LINC00928, HDDC3, TICRR, MESP1, PEX11A, WDR93, MAN2A2, FES, UNC45A,
RCCD1, PLIN1, CRTC3, FURIN, PRC1, PRC1-AS1, HSPA4L, PLK4, ABHD18, MFSD8, GABARAPL3, SLC25A31, INTU, WDR75, ZNF774, C15orf32, MIR5094, ARPIN, NGRN, ARPIN-AP3S2, AP3S2, CIB1, TTLL13, IDH2, TLNRD1,
MESD, MIR4514, TTC23, DNM1P46, IREB2, SELENOS, SNRPA1, GOLGA6L10, ADAMTS7P1, NRG4, ACSBG1, TYRO3P, CEMIP, ETFA, WHAMM, FSD2, SCARNA15, LOC283692, LOC338963, AP3B2, RAMAC, C15orf40, PIERCE2, PIGB, MIR628,
CCPG1, NEO1, ANKRD50, HSP90AB4P, ABHD17C, LINC00927, SH2D7, ADAMTS7, CTSH, MORF4L1, MORN3, USP49, STK17B, CCDC150, CERS3, PHGR1, DISP2, ANKRD63, PAK6-AS1, CCDC9B, PAK6, PLCB2, C6orf132, OSGEPL1, SMARCA5,
GUSBP5, NOAZFP, IL15, PCDH18, UBE2Q2P1, ALPK3, ZSCAN2, SCAND2P, SEC11A, LINC00933, WDR73, NMB, CYP1A2, LYSMD4, MEF2A, IVD, KNSTRN, SMIM43, ANXA5, PP12613, MINAR1, PRSS1, CAVIN2, FAT4, MIR2054,
PI16, MTCH1, MIR4462, TMCO5A, HDGFL3, TM6SF1, BNC1, SIN3A, HERC2P9, KIF7, MIR9-3HG, MIR9-3, RHCG, POLR2M, RHOV, CHAC1, DLL4, VPS18, GCNT3, FAM81A, ASB9P1, LOC100507217, MIR3175, SPINT1, FAM174B,
ST8SIA2, LINC01061, MRPL42P5, RPUSD2, CHST14, BAHD1, GDPGP1, SEMA4B, ZNF710, CCDC33, SV2B, CELF6, PARP6, PGRMC2, LINC00616, LRRC28, SLC7A11-AS1, NOCT, MIR4515, RLBP1, FANCI, ABHD2, POLG, LOC283693, PYGO1,
PRTG, DNAAF4, RAB27A, DNAAF4-CCPG1, RSL24D1, LPCAT4, NUTM1, EMC4, FAH, PCDH10, MTHFS, ST20-MTHFS, SETD1B, LINC01089, HPD, RHOF, TMEM120B, ORAI1, PRSS2, LOC253044, ELMOD2, UCP1, CLGN, SLC39A10, BOLL,
ARL3, SFXN2, SLTM, CCND3, SNHG8, NDST3, SNORA24, AP4E1, DCAF13P3, USP50, THBS1, USP8, GABPB1-IT1, HDC, DTWD1, BUB1B, SRP14, SRP14-DT, SMAD3, MEGF11, GLS, TMED3, MMAA, C4orf51, USP38,
CCNA2, EXOSC9, ELL3, PIN4P1, LINGO1, SERF2, MIR1282, SERINC4, HYPK, SERF2-C15ORF63, GYPA, TERB2, SETD7, TRPM7, PWAR1, SNORD115-1, SNORD115-2, SNORD116-8, SNORD116-6, SNORD116-25, SNORD116-27, SNORD116-21, SNORD116-10, SNORD116-12, SNORD116-5,
SNORD116-7, SNORD116-24, SNORD116-26, SNORD116-22, SNORD116-23, SNORD116-28, SNHG14, SNORD116-4, SNORD116-1, SNORD116-2, SNORD116-20, SNORD116-19, SNORD116-18, SNORD116-11, SNORD116-13, SNORD116-15, SNORD116-14, SNORD116-17, SNORD116-16, SNORD64, SNORD107, SNORD108, PWARSN, PWAR5, SNORD116-9,
SNORD116-3, SNURF, SNORD115-3, NPAP1, GJD2, ACTC1, ZNF280D, AEN, MIR1179, MIR3529, MIR7-2, TRERF1, LOC283710, SATB2-AS1, SATB2, FAN1, MTMR10, MIR211, MYOZ2, UACA, TSLIG3B, RASGRP1, LINC02694, AOX1, MAIP1,
MAP1A, MESP2, ANPEP, BLM, IQGAP1, GOLM2, GYPE, BNIP2, HHIP, HHIP-AS1, ABCE1, FOXB1, MIR2116, CCNB2, CHD2, PPP1R14D, LOC645513, AQP9, CHSY1, GCHFR, RAD51-AS1, RMDN3, DNAJC17, ZFYVE19, RAD51,
C15orf62, KNL1, MIR885, CETN4P, BBS12, IL21, BBS7, IL2, EMC7, PGBD4, LOC340017, ARHGAP11A, PDIA3, CATSPER2P1, SPRY1, SCG5, GREM1, SORD, ZSCAN29, EPB42, LCMT2, MAPDA, TUBGCP4, LINC01095, LINC00924,
SLC7A11, FGF2, NUDT6, KCTD18, CEP170P1, LINC01091, RFX7, NOP10, TYW5, MINDY2, LOC646938, EID1, FGF7, VPS33B, LTK, CTXN2, MYEF2, SLC24A5, TIPE3, MIR4713, LETR1, LINC02915, CALCRL, RNF34, DUX4L7,
OIP5-AS1, CHP1, NDUFAF1, WHAMMP2, SCOC-AS1, SCOC, INO80, MIR4712, GABPB1-AS1, ANKRD44, TRIM8, STARD9, PDE8A, CDAN1, TTBK2, AGBL1-AS1, HLA-DRA, METTL14, GPR176, SPPL2A, SLC27A2, GATM, AFG2B, HAUS2, LRRC57,
ARLN, SNAP23, LRRK1, ZNF106, CAPN3, FABP2, SLC28A2, STAT4, LOC100289656, TMEFF2, RPAP1, EIF3J, EIF3J-DT, CTDSPL2, WDR76, MFAP1, NR2F2, MIR1469, JMJD7, EFL1P1, PLA2G4B, JMJD7-PLA2G4B, MIR4310, RAB33B, MRPS11,
MRPL46, DET1, NTRK3-AS1, LINC00052, LSM6, SNORD116-29, DNM1P41, GOLGA6L5P, MIR219A1, HSD17B8, HCG25, VPS52, COL11A2, RXRB, HLA-DPA1, SLC39A7, RING1, MTRNR2L6, LINC00926, DUOX1, DUOXA1, DUOXA2, DUOX2, MGARP, GRIA2,
NDUFC1, TLN2, HERC2P7, ISG20, MIR627, EXD1, FGD2, MIR548AP, SNORD115-31, SNORD115-32, SNORD115-41, SNORD115-23, SNORD115-22, SNORD115-25, SNORD115-24, SNORD115-26, SNORD115-28, SNORD115-40, SNORD115-48, SNORD115-37, SNORD115-33, SNORD115-30, PWAR4, SNORD115-34, SNORD115-35,
SNORD115-38, SNORD115-39, SPRED1, SNORD115-47, SNORD115-42, SNORD115-45, SNORD115-44, GOLGA8EP, TRIM69, POU4F2, KLF13, NSMCE3, SGO2, AOX2P, SPATS2L, MAD2L1, SYT1, PGPEP1L, LARP1B, SYNM, OTUD4, LDHAL6B, RNF111, GTF2A2, ITPKA,
RGMA, LINC00930, RTF1, CCDC32, GHRLOS, GHRL, LINC00852, BLTP1, GANC, VPS39, TMEM87A, CCNDBP1, TMEM62, TMCO5B, TP53BP1, ONECUT1, KLHL25, MIR1276, MIR147B, SLC30A4, COXFA4L3, BLOC1S6, GLRB, TGM7, SLC12A6,
LINC00938, CHRM5, WHAMMP3, GOLGA8IP, TBC1D9, ARIH1, DUT, CEP152, SECISBP2L, OIP5, NUSAP1, GLDN, TMOD2, LYSMD2, ANAPC10, UBR1, TSBP1, BTNL2, PSTPIP1, PRSS12, FSIP1, BMF, MCCD1, TNXA, CYP21A1P,
CYP21A2, PDGFC, TYRO3, GABRA5, NPY2R, ZNF770, HLA-DOA, LOC145783, MFGE8, ADAM10, PLRG1, FGG, FGA, SH3GL3, SNORD115-27, HERC2P10, USP53, FKBPL, ATF6B, C2orf69, ARRDC4, FRMD5, TEX9, MNS1, SEC13,
ADAD1, HRH1, SLC6A1-AS1, LINC00606, BRD2, HLA-DMB, MIR4714, MIR3942, LEO1, SCAF11, BCL2L10, MIR1266, ARPP19, GABPB1, HMGN2P46, SQOR, KATNBL1, TUBGCP5, NIPA1, MICB, SPATA8, LOC145845, CSNK1A1P1, KDM2B, DMXL2,
SCG3, GYPB, PRDM5, PDE5A, TTC29, TDO2, ASIC5, GUCY1B1, TNIP3, HCG23, LRAT, RBM46, AIF1, SNORD84, NFKBIL1, ATP6V1G2, NCR3, TNF, LST1, LTB, LTA, C4B, DXO, WHR1, C4B_2,
C4A, MIR1236, C4orf46, ETFDH, PPID, SNORD115-20, SMAD1, MIR626, GNB5, ANP32AP1, FREM3, MGA, MAPKBP1, SFRP2, RNF175, TLR2, MAP9, PPIP5K1, ZNF609, PWRN1, HERC2P2, PWRN2, TARP, HAPLN3, TJP1,
FGB, LOC729911, UBE3A, PABPC4L, HLA-DQA2, RNU6-34P, RNU6-33P, PLA2G4D, TPTE2P3, AQR, SCLT1, COPS2, NDUFAF4P1, MIR4716, GALK2, MIR3688-1, MIR3688-2, FAM169BP, MIR4510, CIB2, ELF2, LINC00929, HLA-DMA, TGM5, TATDN2,
TMOD3, ATOSA, RACGAP1P1, ARID2, FNIP2, GOLGA6L1, TMEM144, TIGD4, DDX39B, ATP6V1G2-DDX39B, SNORD117, MIR4646, APOM, LY6G5C, LY6G5B, CSNK2B, GPANK1, C6orf47, SNORD48, HSPA1B, SKIC2, NEU1, SNORD52, SNHG32, CFB,
EHMT2, NELFE, SLC44A4, ZBTB12, C2, VWA7, VARS1, SAPCD1, LY6G6C, LY6G6E, LY6G6D, CLIC1, MPIG6B, DDAH2, LY6G6F, ABHD16A, MSH5-SAPCD1, MSH5, TNXB, RXFP1, SNORD115-14, SNORD115-16, SNORD115-17, SNORD115-21, SNORD115-18,
SNORD115-19, SNORD115-15, SNORD115-13, PLEKHA8P1, ANXA2P1, PRKCB, GASK1B, CKMT1B, MYO5C, BTBD1, PEAK1, SNORD73A, PRSS48, ANXA2, MKRN3, MIR4508, NDN, LINC00499, NAF1, PATL2, PML, LOC283683, SLC6A1, PSMB8, TAP2,
SPG11, PSMB8-AS1, DPH6, MAPK6, NEDD4, MAB21L2, MARK2P9, MARCHF5, MEIS2, SHC4, HLA-DPB1, MIR4715, CDIN1, FRA10AC1, HECW2, PRMT9, ATP8B4, EIF2AK4, GOLGA6L7, PDCD6IPP2, HSPA1A, HSPA1L, LSM2, MIR3140, CYP26A1,
RNF150, HHEX, CYP26C1, MND1, TRIM2, CEP55, MIR4453HG, MIR4453, GAB1, SPTBN5, OTUD7A, RPS3A, SH3D19, MAGEL2, TNKS2, NUDT9P1, PPP1R3C, FGFBP3, BTAF1, CPEB3, SYNPO2, AGPAT1, RNF5, EGFL8, PPT2-EGFL8,
PPT2, LOC100507547, PRRT1, AGER, PBX2, GPSM3, RAPGEF2, BRK1, FANCD2OS, LOC401052, CIDECP1, EMC3, FANCD2, BRPF1, OGG1, CAMK1, TADA3, ARPC4, CPNE9, CIDEC, PRRT3-AS1, CRELD1, JAGN1, PRRT3, IL17RE,
VHL, CPNE5, PCGF5, NIPA2, FTCDNL1, EDNRA, NDNF, FAM227B, TMEM184C, MIR4799, BABAM2, BAG6, SNORA38, CAV3, RPP30, MYO5A, ANKRD1, ETFRF1, EXOC6, ZNF592, SLC28A1, B2M, AVEN, ACAN, FHIP1A,
TKTL2, TMA16, NTRK3, HECTD2, MYZAP, GCOM1, MCTP2, LHFPL4, RPUSD3, IL17RC, MTMR14, FBN1, FHDC1, CGNL1, LINC02909, IRAG2, SCAPER, ANO6, MIR548T, PRRC2A, AFG2A, SNORD115-4, HLA-DPB2, ANP32CP, IFIT5,
TCF12, DCHS2, RAD18, LINC00502, GUCY1A1, NOTCH4, ATG5, HERC2, SUPT3H, SSUH2, ALDH1A2, ARPC4-TTLL3, TTLL3, SLC12A1, ARNT2, TMEM154, SLC6A11, ATP2B2, TMEM266, CYP19A1, FLJ37201, LINC00865, KIF20B, ARFIP1, LINC00312,
SNORD115-43, SNORD115-29, SNORD115-36, SNORD115-11, SNORD115-6, DNAI7, TMEM131L, RBP4, FFAR4, SLC10A7, HTR7, POPDC3, MIR107, SLC16A12, NPY5R, NPY1R, LIN28B-AS1, HERC1, HECTD2-AS1, MTRES1, EHD4, HLA-DOB, PLA2G4E, THUMPD3-AS1, SETD5,
VGLL4, SNRPN, LINC00477, PDE6C, PSMB9, UBE2Q2P2, WDR72, PANK1, MIR920, APBA2, OXTR, SNORD115-7, LINC00923, POPDC1-AS1, PRDM1, IFIT1, IFIT1B, GOLT1B, GK3, MSMO1, MIR578, LIN28B, QRSL1, MYO9A, FAM218A,
THUMPD3, CRYBG1, MYO1E, TRIM61, TRPC3, HACE1, FBXW7, CYFIP1, STAT1, LIPC, KIF11, GOLGA8T, IFIT3, IDE, KLHL2, BRD7P3, PLN, LOC100287632, SPX, LDHB, RECQL, ARHGAP11B, VGLL2, GOLGA8S, NUS1,
DUX4L4, TRIM60, RTN4IP1, RFX6, APELA, PGAP1, ETNK1, TAP1, AKAP13, C2CD5, BEND3, IFIT2, ZNF827, MAML3, ASF1A, CHRNA7, CMAS, TMEM192, PYROXD1, HS3ST5, TRPM1, RFPL4B, RSPH4A, TSPYL4, FAM229B,
CCN6, TUBE1, IAPP, GPRC6A, KPNA5, FAM162B, ZUP1, AMD1, GTF3C6, RPF2, SLC60A2, GPR6, COL10A1, NT5DC1, LOC285762, TRAF3IP2-AS1, TRAF3IP2, DDO, SLC22A16, SEC63, ATP10A, KCNJ8, CALHM6, CALHM5, SPMIP2,
LMCD1, SNORD115-8, MCM9, MIR548B, ISL2, LAMA4, PDSS2, CATSPER2, SLCO1C1, RWDD1, ICE2, SLCO1A2, ZBTB24, SMPD2, CD164, MICAL1, PPIL6, SLCO3A1, DNLZ, CARD9, GSTM2P1, SLC16A10, KIAA1217, HPF1, LOC100288637,
TPI1P3, REV3L, NR2E1, CDC40, OSTM1, MIR4679-1, MIR4679-2, ABCC9, CBR4, FRK, TSPYL1, CALHM4, KRAS, MYOF, CDK19, PLA2G4F, TLL1, POPDC1, SESN1, CEP57L1, OCA2, GOPC, DCBLD1, ANXA10, DDX60,
CPE, FAM184A, CACNA2D3, CCDC162P, DKFZP434A062, GPSM1, MARCKS, MROCKI, HDAC2, FMN1, SNX3, LOC100422737, SH3RF1, STRC, BHLHE40, TRAPPC3L, IGF1R, SNAPC4, AADAT, LOC100294145, GYS2, FYN, DHRS7B, LRRN1, BCL11B,
DDX60L, THSD4, MAN1A1, RERGL, LOC100128714, GABRG3, FAS-AS1, FAS, SHF, MIR4790, CNTN4-AS2, EDEM1, ARMC2, BHLHE40-AS1, HLA-DQB2, MIR3974, LINC02249, TRNT1, DERA, HSP90AA6P, CKMT1A, CAPZA3, LINC00222, PLCZ1, SLCO1B3,
FIG4, LIPF, AK9, SKP1P2, ANKRD22, ACTA2, STAMBPL1, LIPN, ARL8B, ARHGAP10, PCSK6, DCLK2, LIPJ, METTL24, NEK1, LOC100506122, CRBN, STRAP, EPS8, MFAP3L, NATD1, SEC24D, SEMA6D, LIPM, PLEKHA5,
SLCO1B7, QSOX2, AFG1L, DSE, LMNTD1, LOC100506393, EGOT, SLC35F1, CLCN3, TMEM11, LMO3, FOXO3, MGST1, WASF1, IL5RA, PIK3C2G, AEBP2, RAI14, RERG, FRG2, DNAH7, AGBL1, SRGAP3, SNORD115-5, SNORD115-9,
SNORD115-12, RNLS, RORA, GABRB3, PDE3A, PREP, NR3C2, CHRFAM7A, ROS1, PTPRO, SNORD115-10, DPH6-DT, PLCL1, CEP85L
